Organism: Homo sapiens
Source: Harmonizome dataset HMDB Metabolites of Enzymes
Set type: metabolite
Association: protein-metabolite associations by manual literature curation
Measurement: association by literature curation

Genes (34):
LPL APOE MGLL CD36 LIPC MTTP DGAT1 DGAT2 CETP APOA1 LIPA PLB1 LIPF SLC27A1 PNPLA4 APOA4 PNLIP LIPG APOB PNLIPRP2 CPT1B P4HB PNPLA3 CEL APOC3
LIPE MOGAT2 CES1 PNLIPRP1 CPT2 MOGAT3 APOA5 MOGAT1 CPT1A

Gene list: TG(22:4(7Z,10Z,13Z,16Z)/22:5(7Z,10Z,13Z,16Z,19Z)/22:6(4Z,7Z,10Z,13Z,16Z,19Z))
Link: http://www.hmdb.ca/metabolites/HMDB54890
